Organism: Homo sapiens
Source: miEAA, miRWalk GO mature

microRNAs (34):
hsa-miR-1-3p, hsa-miR-103a-3p, hsa-mir-106a, hsa-mir-106b, hsa-miR-106b-5p, hsa-miR-107, hsa-miR-141-3p, hsa-miR-144-3p, hsa-miR-17-5p, hsa-miR-181b-5p, hsa-miR-18a-5p, hsa-miR-193b-3p, hsa-miR-19a-3p, hsa-miR-19b-3p, hsa-miR-20a-5p, hsa-miR-21-5p, hsa-miR-214-3p, hsa-miR-216a-5p, hsa-miR-217-5p, hsa-miR-22-3p, hsa-miR-221-3p, hsa-miR-222-3p, hsa-miR-23a-3p, hsa-miR-23b-3p, hsa-miR-26a-5p,
hsa-miR-29a-3p, hsa-miR-29b-3p, hsa-miR-335-5p, hsa-miR-375-3p, hsa-miR-494-3p, hsa-miR-519a-3p, hsa-miR-519c-3p, hsa-miR-519d-3p, hsa-miR-93-5p

microRNA set: GO0042711 maternal behavior
